Gene set: TG(15:0/22:1(13Z)/22:1(13Z))
Species: Homo sapiens
Database: Harmonizome dataset HMDB Metabolites of Enzymes
Link: http://www.hmdb.ca/metabolites/HMDB43349
Set type: metabolite
Association: protein-metabolite associations by manual literature curation
Measurement: association by literature curation

Genes (34):
- DGAT2 (diacylglycerol O-acyltransferase 2)
- DGAT1 (diacylglycerol O-acyltransferase 1)
- PNLIP (pancreatic lipase)
- P4HB (prolyl 4-hydroxylase subunit beta)
- CPT2 (carnitine palmitoyltransferase 2)
- APOC3 (apolipoprotein C3)
- CETP (cholesteryl ester transfer protein)
- CEL (carboxyl ester lipase)
- LIPF (lipase F, gastric type)
- MOGAT1 (monoacylglycerol O-acyltransferase 1)
- MTTP (microsomal triglyceride transfer protein)
- APOB (apolipoprotein B)
- LPL (lipoprotein lipase)
- CD36 (CD36 molecule (CD36 blood group))
- PNPLA3 (patatin like domain 3, 1-acylglycerol-3-phosphate O-acyltransferase)
- APOA4 (apolipoprotein A4)
- PLB1 (phospholipase B1)
- APOE (apolipoprotein E)
- LIPC (lipase C, hepatic type)
- APOA5 (apolipoprotein A5)
- APOA1 (apolipoprotein A1)
- PNLIPRP1 (pancreatic lipase related protein 1)
- LIPE (lipase E, hormone sensitive type)
- PNLIPRP2 (pancreatic lipase related protein 2 (gene/pseudogene))
- MOGAT2 (monoacylglycerol O-acyltransferase 2)
- PNPLA4 (patatin like domain 4, phospholipase and triacylglycerol lipase)
- SLC27A1 (solute carrier family 27 member 1)
- MGLL (monoglyceride lipase)
- LIPA (lipase A, lysosomal acid type)
- MOGAT3 (monoacylglycerol O-acyltransferase 3)
- CPT1B (carnitine palmitoyltransferase 1B)
- CES1 (carboxylesterase 1)
- CPT1A (carnitine palmitoyltransferase 1A)
- LIPG (lipase G, endothelial type)
